# HEC-6

Organism: Homo sapiens
Source: Enrichr library DepMap CRISPR GeneDependency CellLines 2023
Set type: genes whose CRISPR knockout reduces the fitness of a cancer cell line
Resource: https://depmap.org/

Genes (247):
ABCA4, ADAM11, ADAT3, ADRM1, AGAP2, ALDOC, ANKRD11, AQP7, ARHGAP9, ARHGEF7, ARID1B, ARID3B, ARL4D, ASB6, ASIC1, ATP5MC1, B3GAT3, BAP1, BARD1, BAZ1B, BCDIN3D, BMF, BRCA1, BRCA2, BRI3,
BRIP1, BRMS1, BTAF1, C17orf58, C1QBP, C1QTNF4, C2orf69, C9orf78, CA5A, CACNB3, CACYBP, CBX1, CCDC88B, CEPT1, CHRNG, CHTF8, CHTOP, CIT, CLDN6, CNN2, COG2, COIL, CPAMD8, CPNE7, CRYBA1,
CRYGD, CSDE1, CWF19L1, DBI, DDA1, DDN, DDX39A, DIDO1, DMRTA2, DPY19L2, DUOXA2, EDC4, ENSA, EPOP, FAAP20, FAM222B, FAM229A, FAM50A, FANCF, FBLIM1, FIG4, FIS1, FKBP10, FKBP8, GAS2L2,
GATAD2A, GCN1, GMNN, GOLGA6B, GOLGA6D, GOLGA6L6, GON4L, GPATCH1, GSDMA, GZMH, H2AC21, H3-3B, HAPLN2, HAPLN4, HBS1L, HCFC1R1, HEATR3, HJV, HMGN1, HOXA6, HSP90AA1, HYDIN, IFNA21, IMMT, INHBE,
INPP4A, IQCF1, ITGAV, ITGB5, JAZF1, KCNA10, KIAA1143, KIF18B, KLHDC8A, KMT2D, KNTC1, KRAS, KRT10, KRTAP17-1, KRTAP4-3, LARP4, LCE3C, LENG1, LENG8, LIMD2, LRRC37A2, MAP1LC3B, MAP4K2, MAPK1IP1L, MARCHF5,
MDM2, METTL15, MIMS1, MKRN1, MRPL50, MTF1, MUS81, MXRA7, MYO1H, MZT2A, NAA35, NASP, NCKAP1, NDE1, NDUFA13, NECTIN4, NFATC2IP, NFKBIE, NFYA, NME2, NOS1AP, NPAS4, NSRP1, NSUN4, NUP58,
NUTM2A, NXT1, OLFML3, OR1E2, OR4C46, OR4D9, OR7G2, PALB2, PAQR6, PC, PCNP, PCNX3, PDCD6, PDZK1, PEF1, PHF12, PIK3R4, PIN4, PKN2, PLEKHM1, PNISR, POLR2M, PPP1R1A, PROB1, PROCA1,
PRPF39, PRRC2A, PRUNE1, PSMD10, PTK2, PXN, RAB6A, RAB7A, RASGRP2, RCC1L, RELA, RGPD4, RHOA, RHPN1, RNF41, RPP25L, SAP130, SCYL1, SDHAF2, SERF2, SHLD1, SINHCAF, SLC25A41, SLC25A5, SLC4A5,
SLX9, SOWAHC, SRRM2, SSBP3, ST3GAL1, STARD3, STARD7, SUGP2, SV2A, TACC3, TADA2A, TAF13, TBC1D10C, TCERG1, TLCD1, TMEM127, TMEM216, TMEM230, TMEM82, TMSB10, TMT1A, TNNT2, TPM2, TRAF4, TRIM46,
TRNAU1AP, TSC2, TUBG2, TWF1, TXNRD1, UBE2S, UNC119, USP18, VTI1B, WDR26, WDR48, WRN, XYLT2, YWHAG, ZBTB39, ZC3H13, ZC3H3, ZFAND5, ZNF322, ZNF593, ZNF648, ZNF687
